# PMC6547541-13059 2019 1713 MOESM2 ESM.xlsx-Clo DN-Unnamed 16

Organism: Homo sapiens
Source: Enrichr library Rummagene signatures
Set type: gene sets mined from supplementary tables of open-access papers
Resource: https://rummagene.com/

Labelled down (334):
ALDH7A1, ATAD3A, ATAD3B, ATAD3C, ATP2B4, BAP1, BAX, BCAR1, BCKDK, BCL6, BRAT1, BRD2, CACHD1, CAMK1, CAMK1D, CARM1, CBX4, CCNE1, CDC34, CHEK2, CIAPIN1, CIC, COBLL1, COQ4, CRAT,
CROCC, CSNK1G2, CSRP1, CTDSP1, CTIF, CTNND1, CTSC, CTU1, DAGLA, DDX11, DDX11L8, DDX12P, DDX27, DDX43, DDX49, DDX6, DELE1, DENND2B, DGAT1, DHX34, DHX37, DMWD, DUS3L, E2F1, EDEM2,
EEF2K, EIF2AK4, EMID1, ENGASE, EPOP, ERF, EXOSC5, FAM168B, FAM3A, FBLN5, FBP1, FBRS, FDXR, FKBP15, FMO5, FYRD1, FZD2, GANAB, GATC, GFER, GFUS, GGA3, GNPTAB, GOLIM4, GPRC5C,
GRHPR, GSTA1, GSTA2, GSTA3, GSTA5, GSTM1, GSTM4, GSTM5, GTF2H4, H1-0, H1-2, H2AC4, H2AC8, HAMP, HCFC1, HES6, HEXD, HIRA, HM13, HNRNPUL1, IL17RE, INPPL1, INTS1, INTS11, IRAK1,
IREB2, IRF7, ITPKA, ITPRID2, JAG2, JOSD1, KBTBD12, KCNMB3, KDM2A, KHSRP, KLC4, KLHL18, LANCL2, LTBR, MAD1L1, MAGOH, MAP2K3, MAPK7, MAPKAPK3, MBD2, MBD6, MBTD1, MCAT, MCCC2, MCM3AP,
MCM7, MCU, MED25, MEN1, MGLL, MGRN1, MIDN, MKNK2, MLXIP, MMACHC, MPP7, MPV17L, MRI1, MRPS16, MRTFA, MTA2, MTG1, MTR, MUC4, MYBBP1A, NAA10, NAA60, NACC1, NADK, NCAPD2,
NCOA2, NDST1, NEK3, NET1, NIPAL2, NME1-NME2, NME2, NME2P1, NOC4L, NOL6, NOP14, NOXA1, NPAS2, NUP85, OCEL1, OGFR, OR2A4, OR2A7, ORC1, ORMDL3, OSBPL7, OTC, OTUD7B, PABPC4, PARP10,
PBX1, PCNX3, PCSK7, PDCD11, PDSS2, PEX26, PGAP3, PGPEP1, PHETA1, PHRF1, PIGO, PIP5K1C, PLEC, PMM2, POLD1, POLR2A, POLR2H, POLR3H, PORCN, PPCDC, PPP1R16A, PPRC1, PRCC, PRKDC, PROSER1,
PTDSS2, PTK2B, PTPA, RABEP2, RANBP10, RAPGEF1, RASL11A, RB1CC1, RBPJ, REXO1, RFT1, RIPOR1, RLIM, RNF144A, RNF167, RNPEPL1, RPIA, RPL22L1, RPL39, RPS2, RPS6KA4, RPS6KB2, RPUSD1, SAMHD1, SARS2,
SBF1, SCRIB, SCYL1, SEC24B, SELENOO, SEMA4B, SEMA4G, SETD1B, SETMAR, SH3BP5L, SHKBP1, SHPK, SLC22A10, SLC22A25, SLC22A9, SLC25A15, SLC25A16, SLC25A19, SLC25A30, SLC2A8, SLC31A1, SLC35D2, SLC35E1, SLC39A7, SLC4A2,
SLC66A2, SMPDL3B, SNRNP70, SNRPA, SP1, SPAG17, SPAG9, SPRED2, SPRY1, SPSB3, SPTY2D1, SRCAP, STIM1, STOX1, STX5, SULT1A1, SULT1A2, SULT1A3, SULT1A4, SYMPK, SYVN1, TAF1C, TAF1D, TAF8, TBC1D13,
TBCD, TCERG1, TCF19, TCFL5, TFE3, TICAM1, TLCD2, TLNRD1, TMEM129, TMEM134, TMEM201, TMEM220, TMEM223, TMEM63B, TOMM40, TOMM40L, TP53I11, TP53INP1, TRABD, TRIB2, TRIM36, TRIM62, TRIM8, TTC38, TTLL12,
TTLL5, TXNRD2, U2AF2, UBXN8, ULBP1, ULBP2, ULBP3, USP42, UTP14A, UTP14C, VARS2, VHL, WDR13, WIPF2, WIPI2, WIZ, ZBTB16, ZBTB7A, ZC3H7B, ZFAND3, ZFHX3, ZMIZ2, ZNF213, ZNF326, ZNF362,
ZNF384, ZNF444, ZNF524, ZNF598, ZNF609, ZNF629, ZNF664, ZNF710, ZNF768

Study: PMC6547541
